microRNA set: UUCCAUA
Species: Homo sapiens
Database: miEAA, miRBase Seed family mature

microRNAs (1):
- hsa-miR-587
